CDK15 (cyclin dependent kinase 15)
Homo sapiens, KEA3, STRING.bind library

Content: physical partners from STRING

Interacting proteins (125):
- PRKAA2 (protein kinase AMP-activated catalytic subunit alpha 2)
- BUB1 (BUB1 mitotic checkpoint serine/threonine kinase)
- KIF2A (kinesin family member 2A)
- MCM8 (minichromosome maintenance 8 homologous recombination repair factor)
- CCNQ (cyclin Q)
- CCNA2 (cyclin A2)
- CCNK (cyclin K)
- CCNE2 (cyclin E2)
- LONRF2 (LON peptidase N-terminal domain and ring finger 2)
- GIPC2 (GIPC PDZ domain containing family member 2)
- PLK2 (polo like kinase 2)
- GIPC3 (GIPC PDZ domain containing family member 3)
- COXFA4 (cytochrome c oxidase associated subunit FA4)
- CCNH (cyclin H)
- RBL1 (RB transcriptional corepressor like 1)
- AFF4 (ALF transcription elongation factor 4)
- CCND1 (cyclin D1)
- CDC45 (cell division cycle 45)
- CCNC (cyclin C)
- E2F3 (E2F transcription factor 3)
- CCND3 (cyclin D3)
- DBF4 (DBF4-CDC7 kinase regulatory subunit)
- CCNL1 (cyclin L1)
- CCNT1 (cyclin T1)
- BUB3 (BUB3 mitotic checkpoint protein)
- PIDD1 (p53-induced death domain protein 1)
- CDC20 (cell division cycle 20)
- RAB3IP (RAB3A interacting protein)
- CDK4 (cyclin dependent kinase 4)
- ATM (ATM serine/threonine kinase)
- FZR1 (fizzy and cell division cycle 20 related 1)
- KIF24 (kinesin family member 24)
- JUP (junction plakoglobin)
- MCM5 (minichromosome maintenance complex component 5)
- CDC27 (cell division cycle 27)
- AARS1 (alanyl-tRNA synthetase 1)
- CCNE1 (cyclin E1)
- UBE2D1 (ubiquitin conjugating enzyme E2 D1)
- AARS2 (alanyl-tRNA synthetase 2, mitochondrial)
- CCNT2 (cyclin T2)
- CDK12 (cyclin dependent kinase 12)
- PLK3 (polo like kinase 3)
- PRKAA1 (protein kinase AMP-activated catalytic subunit alpha 1)
- SKP1 (S-phase kinase associated protein 1)
- CDKN1A (cyclin dependent kinase inhibitor 1A)
- HSP90AB1 (heat shock protein 90 alpha family class B member 1)
- MRE11 (MRE11 double strand break repair nuclease)
- E2F1 (E2F transcription factor 1)
- RAB3IL1 (RAB3A interacting protein like 1)
- MCM7 (minichromosome maintenance complex component 7)
- CDC6 (cell division cycle 6)
- CKAP5 (cytoskeleton associated protein 5)
- FKBP5 (FKBP prolyl isomerase 5)
- MCM6 (minichromosome maintenance complex component 6)
- ANAPC10 (anaphase promoting complex subunit 10)
- MCM3 (minichromosome maintenance complex component 3)
- RBL2 (RB transcriptional corepressor like 2)
- CUL1 (cullin 1)
- CCNA1 (cyclin A1)
- CCND2 (cyclin D2)
- STN1 (STN1 subunit of CST complex)
- CEP97 (centrosomal protein 97)
- CCNB3 (cyclin B3)
- RB1 (RB transcriptional corepressor 1)
- MAD2L1 (mitotic arrest deficient 2 like 1)
- AURKC (aurora kinase C)
- GIPC1 (GIPC PDZ domain containing family member 1)
- IFT25 (intraflagellar transport 25)
- TONSL (tonsoku like, DNA repair protein)
- CKS1B (CDC28 protein kinase regulatory subunit 1B)
- CCNB1 (cyclin B1)
- AURKB (aurora kinase B)
- PLK4 (polo like kinase 4)
- CNTRL (centriolin)
- DYNC1H1 (dynein cytoplasmic 1 heavy chain 1)
- CCNL2 (cyclin L2)
- CACUL1 (CDK2 associated cullin domain 1)
- CDK13 (cyclin dependent kinase 13)
- CUL3 (cullin 3)
- ORC2 (origin recognition complex subunit 2)
- RPA4 (replication protein A4)
- PSMD6 (proteasome 26S subunit, non-ATPase 6)
- MCM4 (minichromosome maintenance complex component 4)
- CDKN1C (cyclin dependent kinase inhibitor 1C)
- HSP90AA1 (heat shock protein 90 alpha family class A member 1)
- E2F4 (E2F transcription factor 4)
- CDC16 (cell division cycle 16)
- TRAP1 (TNF receptor associated protein 1)
- KIF2C (kinesin family member 2C)
- BUB1B (BUB1 mitotic checkpoint serine/threonine kinase B)
- CLIP4 (CAP-Gly domain containing linker protein family member 4)
- A1BG-AS1 (A1BG antisense RNA 1)
- CDKN1B (cyclin dependent kinase inhibitor 1B)
- E2F6 (E2F transcription factor 6)
- DBF4B (DBF4B-CDC7 kinase regulatory subunit)
- PRMT5 (protein arginine methyltransferase 5)
- PSMC4 (proteasome 26S subunit, ATPase 4)
- MCM2 (minichromosome maintenance complex component 2)
- ORC5 (origin recognition complex subunit 5)
- ANAPC11 (anaphase promoting complex subunit 11)
- SPDYA (speedy/RINGO cell cycle regulator family member A)
- CCNB2 (cyclin B2)
- CNPPD1 (cyclin Pas1/PHO80 domain containing 1)
- CDC7 (cell division cycle 7)
- MCM10 (minichromosome maintenance 10 replication initiation factor)
- ANAPC1 (anaphase promoting complex subunit 1)
- MCM9 (minichromosome maintenance 9 homologous recombination repair factor)
- CDK6 (cyclin dependent kinase 6)
- RPA2 (replication protein A2)
- ORC1 (origin recognition complex subunit 1)
- E2F5 (E2F transcription factor 5)
- CDK9 (cyclin dependent kinase 9)
- MCMDC2 (minichromosome maintenance domain containing 2)
- CDC20B (cell division cycle 20B)
- WDR38 (WD repeat domain 38)
- UBE2D4 (ubiquitin conjugating enzyme E2 D4)
- AURKA (aurora kinase A)
- CKS2 (CDC28 protein kinase regulatory subunit 2)
- UBE2D2 (ubiquitin conjugating enzyme E2 D2)
- E2F2 (E2F transcription factor 2)
- UBE2D3 (ubiquitin conjugating enzyme E2 D3)
- CDC23 (cell division cycle 23)
- ATAD3B (ATPase family AAA domain containing 3B)
- SFI1 (SFI1 centrin binding protein)
- PLK1 (polo like kinase 1)
